microRNA set: GO0032816 positive regulation of natural killer cell activation
Species: Homo sapiens
Database: miEAA, miRWalk GO mature

microRNAs (7):
- hsa-miR-101-3p
- hsa-miR-30b-5p
- hsa-miR-3176
- hsa-miR-124-3p
- hsa-miR-378a-3p
- hsa-miR-484
- hsa-miR-26b-5p
